Organism: Homo sapiens
Source: miEAA, miRWalk Diseases mature

microRNAs (41):
hsa-miR-34a-5p hsa-miR-148a-3p hsa-miR-132-3p hsa-miR-15a-5p hsa-miR-197-3p hsa-miR-145-5p hsa-miR-224-5p hsa-miR-374a-5p hsa-miR-26b-5p hsa-miR-133b hsa-miR-7-5p hsa-miR-499a-5p hsa-miR-429 hsa-miR-486-5p hsa-miR-23a-3p hsa-miR-200a-3p hsa-miR-18a-3p hsa-miR-181b-5p hsa-miR-210-3p hsa-miR-16-2-3p hsa-miR-182-5p hsa-miR-499b-5p hsa-miR-217-5p hsa-miR-451a hsa-miR-212-3p
hsa-miR-27a-3p hsa-miR-200b-3p hsa-miR-30e-5p hsa-miR-16-5p hsa-miR-194-5p hsa-miR-301a-3p hsa-miR-9-5p hsa-miR-20b-5p hsa-miR-17-5p hsa-miR-20a-5p hsa-miR-345-5p hsa-miR-30c-5p hsa-miR-200c-3p hsa-miR-196a-5p hsa-miR-21-5p hsa-miR-144-3p

microRNA set: Adenocarcinoma
